OTUB2
Homo sapiens, miEAA, miRTarBase mature

microRNAs (22):
- hsa-miR-125a-5p
- hsa-miR-1264
- hsa-miR-1304-3p
- hsa-miR-181b-2-3p
- hsa-miR-181b-3p
- hsa-miR-192-5p
- hsa-miR-215-5p
- hsa-miR-3186-5p
- hsa-miR-335-5p
- hsa-miR-3680-5p
- hsa-miR-3943
- hsa-miR-4279
- hsa-miR-4313
- hsa-miR-4420
- hsa-miR-4424
- hsa-miR-4682
- hsa-miR-4773
- hsa-miR-5687
- hsa-miR-629-3p
- hsa-miR-6769a-3p
- hsa-miR-6856-3p
- hsa-miR-6887-3p
